Organism: Homo sapiens
Source: Gene Ontology annotations
Aspect: molecular function
Evidence codes: IEA electronic annotation; IMP mutant phenotype

Genes annotated directly (1):
- TARBP1 (tRNA guanosine 2 -O-methyltransferase TARBP1): enables, IMP PMID:38867004; IEA

GO term: tRNA (guanine(18)-2'-O-ribose)-methyltransferase activity
Catalysis of the reaction: S-adenosyl-L-methionine + guanosine 18 in tRNA= S-adenosyl-L-homocysteine + 2'-O-methylguanosine 18 in tRNA + H+.
Identifier: GO:0141100
Synonyms: tRNA (guanine(18)-2'-O-)-methyltransferase activity; tRNA (guanosine(18)-2'-O)-methyltransferase activity
Parent terms: is a tRNA (guanine) methyltransferase activity
